GO term: inositol-1,4,5-trisphosphate 6-kinase activity
Species: Rattus norvegicus
Database: Gene Ontology annotations
Description: Catalysis of the reaction: 1D-myo-inositol 1,4,5-trisphosphate + ATP = 1D-myo-inositol 1,4,5,6-tetrakisphosphate + ADP + H+.
Identifier: GO:0000823
Parent terms: is a inositol trisphosphate kinase activity
Aspect: molecular function
Evidence codes: IDA direct assay

Genes annotated directly (1):
- Ipmk (inositol polyphosphate multikinase): enables, IDA PMID:15528195
